ZBTB11 (zinc finger and BTB domain containing 11) (part 2 of 2)
Homo sapiens, TFLink, small- and large-scale evidence

Targets, continued:
NDUFS2, SAE1, ISY1, ATP5MF, ACY1, BTBD8, FUBP3, AK3, ERAL1, CHD4, LRRC75A, BLMH, PPP6R3, MEX3C, EIF4A2, TCP11L1, RABEP1, AREL1, SH3BGRL3, CCDC18, TNPO2, AASDH, FRMD4B, HMGA2, B4GALT5,
ADGRB3, EHD1, BLOC1S4, SYVN1, PSMG3, KCNK12, KDM1A, MICAL1, MGST2, NFKB2, NPAT, TSNAXIP1, TNFSF12, ORAI3, AP3M2, TBL3, ATP5MK, SEMA7A, SPATS2L, COQ4, HSPA1L, EEF1A1, DTWD1, FASN, DCXR,
POP5, DNAJC16, JPT1, BUB1B, RXYLT1, KIN, ZBTB37, ZNF609, PDZD11, COQ8A, CSTF3, RPGRIP1L, CCDC28A-AS1, CELF3, DENR, C12orf43, RDH14, HAVCR2, KRABD3, STXBP5, SDHD, USP54, RCCD1, POLG, TMEM184B,
SLC25A53, NFKBIL1, NFYC, NOP2, ZSCAN25, RYR3, ZNF579, SETD1A, ZBED5, TTC7A, CEP95, RTF2, INCENP, MCM7, NUBP2, KBTBD4, SWI5, PGM3, CCNL1, HECTD3, FYTTD1, ESCO1, XRCC5, CCDC171, ATP2C1,
DPP9, PLAA, ARMC7, PRRG2, RFX3, DAP, GCN1, TOR1B, NACA, HECTD2, SLC60A2, ABHD14A-ACY1, MRPL17, ACTG1, LAMTOR4, ANXA2R, IFRD1, YIPF5, STK38L, SLC25A32, SLC35E1, SON, ZBTB7B, SELPLG, ZFAND6,
UROD, ASAH1, SFXN4, COX7C, SWT1, UPK3BL1, DACH1, MRPS22, MTCL2, GEN1, PPP6R1, TMEM39A, NDUFA12, ABHD16B, PAAF1, GABPB2, ITPR1, BORCS7-ASMT, PXT1, IFT74, RILPL2, ALAD, SVIP, GLG1, RARS2,
SACK1A, SNRPB, YBX1, ACSF3, IMMP1L, BCAS1, ATP5F1A, CYP51A1, ZYX, WDR25, TSTD2, DNAAF4, RRS1, SULF1, SIGIRR, TOMM40, SLC25A19, RPL41, RTL10, ATP13A2, GNL3L, LETMD1, TNFRSF12A, CCT4, RIPOR3,
INVS, PEX14, OCEL1, SCLY, DTNBP1, INTS5, CHAF1A, PLAU, RPL36, USP11, KANSL1, TMEM234, CCDC28A, COMT, WBP1, CPSF7, ANKRD17, CPSF4, CD22, FKBP3, NHSL3, RACGAP1, MLST8, HYLS1, BATF2,
TOMM40L, TBCCD1, LIG1, ERLEC1, COMMD5, MAGEB2, TBX6, PTK2B, SMG7, MLF2, GTPBP8, KIAA1328, UBA5, EMC9, NOAZFP, LYSMD1, BLOC1S5, VMA21, WLS, RRM2B, UBAP2L, FAM117A, METTL23, SCGN, WDPCP,
ISLR2, CRAT, PLA2G6, ZNF451, ZNF285, C17orf75, POC1A, QARS1, ZNF546, ZNF230, EXD3, OXLD1, ARID5A, HSPE1-MOB4, MRPL52, SERBP1, C16orf95, GANC, SH3BP1, UGCG, MCRIP2, CFLAR, MTHFD1, HSP90AA1, GNPTAB,
BMP8B, USF2, DRC4, OGT, APOBEC3C, MOB3A, CSAD, BCL11A, TANC1, NOLC1, MRPL58, SRBD1, ZNF394, ZNF567, YTHDC1, VTI1A, GABBR1, BACH2, FNTA, SLC35E2A, PSMC5, RBKS, SRGAP3, CFAP251, NCBP1,
PRKAR1A, GFM2, RNPEP, NCAPG, BOD1, B3GAT1, UNK, OARD1, ZDHHC24, PCBP4, GSTZ1, ZNF226, NBPF1, DCBLD2, CCT3, ASTE1, CPOX, C2orf92, WDFY1, SIPA1L1, SLC4A8, SCNM1, MTHFS, MOSPD1, GPR108,
REV3L, PEX12, DUSP4, KNL1, NUMBL, SDHAF1, RBM15, ESYT1, MIGA2, SLF1, SLC33A1, EP400P1, PRIMPOL, DNAJA1, ERLIN1, TPGS1, C3orf38, NPAS3, TAF12, PRKRIP1, ATAD1, PPP1R3E, FAM241A, SNRPA1, PGBD5,
BCAS3, SLC35F6, ELP3, PCLAF, TM9SF2, RBCK1, NDST1, CHPF2, ELP1, MAP3K3, ACTR1A, HTATIP2, MTG1, DHFR, GPBP1, VWA1, RINT1, SLC23A2, PGAP6, SUFU, SLC38A9, HEATR6, NICOL1, CARS1, TMTC4,
CLCN3, POLH, GEMIN8, NOL7, SMYD2, FTL, TANK, MCOLN2, ANKS6, CNPY3, RRP8, SLIRP, PARS2, OLA1, FIS1, ZNF596, MED14, TDG, C17orf100, DCTN5, EIF2B5, MYL4, NUF2, PIGX, MRPS31,
TCP1, SHARPIN, CBFB, TTLL3, TCEAL4, NKAPD1, ATP7B, RAE1, STMP1, KDM5B, SPRYD3, CLCN7, CARS2, ZNF629, MEA1, CSNK1G1, PNKP, TAF2, DDX1, TMED3, NKAIN4, SPATA33, ZNF841, ZNF654, GSK3A,
RNF187, PRSS27, EAPP, ATP2B4, PARP9, MTIF2, KIF23, DDX46, RAD9A, NYAP1, WDR26, SF3B6, PGAP4, TMEM8B, ROR2, TM2D1, FAM120B, SUSD1, ASPSCR1, ARHGEF12, RPS4X, BANF1, RAB5C, FAM78A, COL16A1,
THRAP3, SNX16, HOMER2, NCOA1, TTI2, SNAPC3, SLC25A15, PLAAT5, RASAL2, ZNF251, MBD1, GNL2, CAPN15, MYCL, SNX1, ZBTB7A, TUBGCP6, PTEN, MCM4, HMGA1, IL15RA, DDX21, GEMIN7, ECI1, SEC14L4,
PSME3, INAFM2, TMEM131L, ZNF319, IRX3, RPL8, CNTRL, NDUFB10, MMACHC, PET117, TIMM21, TMPPE, SPIN2B, SRCIN1, ICAM1, GP6, ZFYVE19, TTC29, PRAME, CHST14, MIEF2, TNRC6A, ATP9B, TMEM268, RFNG,
BAG3, MIB1, ZNF724, ZNF416, GCA, NOSIP, TPM4, ZSCAN22, MFF, NCDN, TOMM6, GGT7, CCDC97, PRSS12, NOL9, HNRNPA0, DIS3, DOT1L, CASP7, ARF1, PA2G4, CLSTN1, SEC14L1, NOC2L, SNF8,
RGS20, POM121L2, MFSD1, ENO3, GTSE1, COPS6, KNOP1, XPO6, IGF2BP2, OXSR1, HDAC10, SCFD1, LMTK3, NKAP, DCAF17, PDCD6, ZNF283, ABHD3, NDOR1, ZNF827, POLL, ZNF48, UPF1, CEP192, PAFAH1B2,
MGAT2, NEMP2, TAF5, SYPL2, CCDC85B, ABI2, AQP8, TRAF6, TFEB, FUCA1, LTK, TMEM41A, ZNF30, HIBCH, DUSP12, KIFC1, B3GALNT2, BBS4, LCORL, CARHSP1, INTS9, CTU1, SPRY4, TMEM208, RNF13,
TFCP2, ZNF267, STOM, ARHGAP1, FBXO15, PEX13, MORN1, TADA3, CYSRT1, CXCL8, VIM, GSPT2, ATF2, GRHL1, CUTC, QNG1, ODAD3, GPR137, SLC35E2B, CCDC117, CENPL, GRK4, ZIC1, POP4, DHFR2,
PSCA, ZPBP, ZDHHC18, CNKSR3, PGRMC2, NPRL3, CTTNBP2NL, PIGO, PCNT, CKS1B, ACVR2A, TRIB1, ELF1, TSR1, PHF12, PAXBP1, SDE2, YEATS2, GIPC1, CD164, YIPF4, RACK1, FAM32A, CYP4F3, SKI,
NTAN1, PYROXD1, EIF2AK1, NLK, DDX11, EBNA1BP2, FZD4, TAOK2, SMIM30, TMEM87B, ZNF275, TGS1, TTC23L, THAP2, UTP3, ADSL, UNC13D, ARHGDIA, PER1, RAC2, TBC1D8B, OSBP2, NR4A3, TM6SF1, GDPD5,
GLDC, CCRL2, FBXW11, TSPO, SNX30, MARS1, VAC14, EMSY, MTMR10, THAP5, CD53, FGD6, ZSCAN26, SOX6, COMMD10, CTTN, ZW10, SMIM12, N4BP2L2, VPS36, DPM1, PHKB, NFKBID, DYNLRB2, SEC61A1,
FERMT3, PITPNM2, ACTB, ZDHHC4, CFAP52, QTGAL, EEA1, TESC, CNST, MRPS10, TXLNG, XPO7, TAX1BP1, SLC4A11, RPL35A, MAP3K4, MAN2C1, PSMD10, TRMT2A, MISP3, PEX2, KRIT1, SPIDR, IPO13, BIN3,
SHLD2, RNF19A, TSFM, SPA17, SQOR, COLGALT2, ZNF233, LRTOMT, UBOX5, VHL, HELQ, ARHGAP11B, FZD5, NFIA, PRDM15, LRRC58, C1D, BUD31, MEGF8, SFT2D1, RCE1, SURF6, MAPK8IP3, YWHAZ, CCZ1B,
PPP2R5B, IQCF2, BTBD19, HSPBP1, TAF11, POLD4, OXNAD1, RTN4, POU3F1, YIF1B, DDX55, APH1A, ZNRF2, CATSPERD, ADPRS, KATNAL1, RBL1, DLG4, SPRED2, RC3H1, SCAF4, CAPZA2, EIF3M, MLEC, WDR27,
PSMC4, ADAR, NPR1, BAK1, TRAPPC8, STRAP, TEX22, ANPEP, SNAPC4, ZKSCAN8, TMEM70, GSR, ZBTB49, JMY, TBC1D31, DCUN1D1, WDFY3, GTF2H1, EWSR1, DDX50, MTRF1L, CPNE1, SECISBP2, NUB1, PPCDC,
RAMAC, RAI1, APLP1, MSANTD2, CDH4, GNAI3, RPGR, DAZAP1, ZNF616, TMEM11, OSMR, TOB2, C1orf122, SPTY2D1, HEMGN, HELZ, AKR1B1, MIGA1, NUP98, PRKCD, SMU1, PIERCE1, DERL2, MTFMT, DDX31,
TRMT13, HNRNPF, WDR11, METTL21A, STX8, MAPKAPK2, KIF13A, WRNIP1, PMEL, SRPRA, RBM41, SAXO2, PRADC1, COPG1, MEN1, IPO8, CAAP1, SEPTIN1, YME1L1, ULK1, ATF6B, PARD6B, HSPA9, C8orf44, TOR1AIP2,
FANCL, CTBP2, NBPF11, IRAG2, ADHFE1, JMJD4, TAB2, CDC37L1, TRIB3, FAF2, PNPLA8, C22orf46P, WDR83OS, HNRNPH1, ZNF549, ZNF174, ACP1, TSACC, LIN7C, SLC16A13, IL1R1, CEP104, COMMD7, TOPBP1, MRPL48,
ZMAT5, ZCRB1, UBE4B, C1GALT1C1, CFAP299, NDRG1, SESN2, ERP44, TWF1, COQ7, FUT1, SH2D2A, KCNH7, SLC35C1, SLC35A2, GHRL, OGFOD1, ALG12, AP4E1, SET, CCT6A, COX10, PDS5B, DENND1A, MYOM2,
TRIM58, SCFD2, PIKFYVE, TOMM34, FYRD1, EIF4EBP2, EPB42, RCN1, ADAM17, SMARCAL1, CEP164, SNAPIN, PTPRN, RAD54L2, ARHGEF2, LEMD3, MROH1, TACC3, GRB2, LXN, GIN1, RGS3, MEF2C, PIK3CG, DPCD,
HNRNPLL, ELOF1, RNASEH2C, ALKBH1, NOP16, DCPH1, TUFT1, EXOC7, CUL7, NUP93, CTSF, HTATSF1, SNX21, C11orf65, ROMO1, LBHD1, KMT5A, ZNF543, RBMS3, COX15, SPCS1, IGBP1, BRCA1, LMNB1, MORC2,
GGPS1, NOP53, S100Z, LHPP, TRIM33, IGSF9B, ZNF501, SAAL1, DNA2, OPHN1, LIN54, RGS9, PTCD3, UBAC2, STRA6, UNC119, CCT6B, MAP3K10, PHF6, CYB5D2, NARS1, ANTKMT, STX16, PPP4C, FRMD7,
RSPRY1, LY96, WWP2, LEF1, CDK5RAP2, KDM8, DDX39B, ZNF875, HMBS, WFDC3, MRPL47, PNPLA6, TUBB4B, LUZP1, SLC35D2, COPS7B, KLF13, SUGP1, CPEB1, CDC42BPA, FLYWCH1, CRTC2, SMAP1, PPP1R42, DEDD,
AQR, UBE2D3, TFAP2A, ZNF304, DMAP1, VPS52, ERH, VPS4B, ATP7A, CCDC9, ATP6V1A, F2RL3, NF2, FPGT, LARP4B, METTL13, METTL14, PCED1B, ARHGEF11, MRPS15, C19orf53, GNAS, FKBP8, PRKDC, NICN1,
DAPK3, SLIRP-OT1, ZMYND15, COX8A, CD163L1, COQ9, PEF1, NCBP2AS2, MTRF1, ARHGEF3, ZNF774, KDM6B, ATAD5, AIRIM, CUEDC2, EIF1AD, C9orf78, NSD2, MELTF, TACR2, AHCTF1, COX5A, TELO2, PPWD1, ARHGEF4,
LIMD1, VPS39, ANKRD34A, PJA2, SZT2, MRPS21, ATP5MF-PTCD1, NR3C1, MTMR9, MYCBP, NHLRC3, NEU3, MED17, WASHC3, HSPB6, GCFC2, STXBP2, ZNF180, ZNF740, SVOP, ANKRD24, RPS13, NRSN2, INPP5K, ADAM9,
XPOT, VPS37B, TMEM38A, SLC30A4, ZNF672, KBTBD8, ZSCAN20, NFATC3, TAF8, TMEM121B, ZNF708, PIK3R2, EFCAB11, MGAT4B, ZNF578, NSMCE2, SLC50A1, CHST10, TCERG1, TMEM223, IFRD2, CRELD2, CEP112, TET3, PES1,
SFTA2, EXT1, NUBP1, S100A10, TERF2, PSMC3, HLA-DMA, SREBF1, SURF2, EXOSC2, RBM3, HSCB, POLR2J3, DFFA, CEP290, MARCHF4, IDI1, IFI16, PTMA, BACE1, WDR74, U2SURP, PPP5D1P, RFC3, LHX6,
BAG2, H2AC1, NME3, RIOK2, CNOT11, MRFAP1L1, FDXR, ANKRD53, ARFIP1, LRRIQ3, VAMP4, LRRC4, TSG101, IMPDH1, SMC6, HERC1, OXA1L, NPL, SHOC2, HARBI1, ANKRD40, PCNP, SLAIN1, MYO3A, EPHB4,
RNF220, GNG4, ZBTB14, DCTD, MOAP1, DBF4B, FZR1, INPP5B, TRMT1, FRS3, TMEM203, TMED5, GOT2, ARID4A, TNFAIP8, MAPDA, TMEM14C, SLC61A1, NME7, ZFYVE28, CLEC16A, ARPIN-AP3S2, NRM, ZFR, ATP6AP2,
VDAC3, PDGFRB, STYXL1, ADPRHL1, TCEANC2, ZNF197, EXD2, ZNF205, CISH, PLXNA3, FOXRED2, REST, TRPC4AP, PPP1R16A, ZNF232, FAAP100, FBXL17, ZFAND2A, POGK, PARP4, TNFAIP1, COPE, AMMECR1L, GJC1, CTSZ,
CBR4, TGFBR3, GJC3, POM121C, RMC1, MORC3, SLC39A3, MEX3B, BLCAP, SLC4A1AP, IRGQ, DMAC2, AHCY, TMEM154, C1orf52, AAGAB, SLC9A1, THYN1, ZNF311, TP53TG5, HSPA4, ATP13A3, CD70, PTTG1IP, UBE2G1,
GRK6, ODAD4, EME1, ZRANB2, ZNF513, PTRH2, HLA-DPB1, SRSF4, DCUN1D4, NRF1, RNF123, CLPP, STING1, IGF1R, ART4, SLC39A6, ZNF337, NPHP3, RAB5IF, MBIP, GNG3, PALB2, DIRAS1, INO80C, ERMARD,
ZFAND4, SLC46A1, COX7A2, AKAP10, GLRX5, ZSWIM3, TARS1, SUCLG1, TRAPPC6B, EIF3G, GTF2I, ANO7, UBE2G2, NMRK1, ZRANB3, SLC44A1, GOLGA2, SLC25A40, SPESP1, CAND1, CFAP53, DZIP3, ZNF367, TLK1, FUOM,
CORO1A, NSUN2, MTO1, NDUFA13, TEC, BRD3, RRP12, MECP2, ZNF268, ACSL4, KATNIP, MIX23, PPP1CC, MXI1, CSGALNACT2, DNAAF5, STRN4, RECQL4, ZNF134, TPD52L2, CCDC137, NHLRC2, ERCC3, BIRC6, IDE,
GOSR2, KLHDC10, PPARA, OSTF1, G6PD, ZNF675, ZNF597, KCNA2, PSMF1, STAT6, NECAB3, PHAX, MAGEF1, C2CD2L, SNRPD2, CDK6, ZNF408, ABRAXAS1, TCF3, NUS1, RABEP2, DIP2A, HSPA8, CREB3L2, TOP1,
JMJD6, UTP23, LMBRD2, PPP1R11, SIAE, CDKN2AIP, ITFG1, ARMC8, SPATA2L, USF1, GAN, AXIN2, ALDH16A1, CCDC30, GON4L, RPS3A, SYCE2, TOR2A, UMAD1, CD55, TMA16, BAG5, CYB561A3, MTG2, PUF60,
ADAT3, VASP, SLC9A6, SIX4, CFAP107, ARFGAP1, CHMP4C, APBB1, DPY19L4, GPS2, BRD7, KCTD15, CDK8, CDK5RAP3, UBA52, AMMECR1, YIPF2, ARPC3, TPX2, COPS3, GDF5, PHOSPHO2, BTRC, PDGFD, CCDC38,
EIF2B2, ACTR6, POLQ, RPUSD2, VOPP1, E2F4, MAML3, ARID3B, STOML1, DOCK8, UBN2, ANKRD12, MYNN, ALG8, GVQW3, MXD3, ANKRD13C, ASB3, ZNF470, BAG6, RHOC, CDC40, KCTD16, CTNNA1, ASIC1,
CSNK1A1, MMGT1, XPO5, BLOC1S6, DEDD2, MARCHF10, TTC33, COXFA4, ARHGEF25, C19orf81, OMA1, DUS1L, YY1, LONRF3, ZNF562, VPS41, BORCS5, ASAP2, CDK9, PFN4, SLC43A3, AKR1A1, OCC1, TIMM8B, ZNF182,
VPS26C, CEP70, XYLT2, ATOH1, HYOU1, TIGD4, SUMO3, RPL39, LASP1, USP6NL, PDE5A, KRT8, KHDRBS1, CD74, NFE2, KIF3C, ZNF572, ZNF335, LSG1, FGF21, HYCC2, DHX36, PKP3, BAD, CMC4,
APOBEC3D, POLK, SRSF3, CYTH2, C5orf63, TUSC2, CCDC107, SHLD3, PTBP1, TMEM191C, MSH3, BCLAF1, CASP9, CENPA, DRG2, PIK3R1, ISG15, ZNF555, NUP37, MRPL3, PSMB3, TBC1D9B, KCTD9, IGF2R, ITGA7,
TMEM129, COG3, UBR2, TRIQK, LAMTOR2, RAP2C, TDP1, GRIN1, MTR, TSNAX, CDC42EP2, WNT8A, KDM5A, FKBP2, SNX5, CNOT1, ANTXR1, PAX8, CCDC152, ASTN1, PRDM1, EPS8, MPHOSPH10, TMEM147, USP48,
ANXA1, DNASE1, ARMH4, TNNT1, CMIP, DZIP1, TMX3, FASTKD4, KLHL42, SLC15A4, MFAP1, ATP11A, STX16-NPEPL1, POFUT3, LOC730098, ERC1, AP1B1, RPS23, PSMC3IP, ZSCAN32, PPDPF, ENPP5, MAG, ZNF461, SMARCB1,
PAF1, UGGT1, LMO7, KLF1, UBE4A, WWP1, RFC4, CYB561D2, PLCB4, DCAF5, TMEM229B, CD2BP2, FANCD2, RBM12, ELP4, NOS3, RGP1, ZNF682, BBS1, ZNF576, SESN1, ZNF345, TTLL13, PTPN18, PPP6R2,
TRIM59, DPH7, SLK, LZTFL1, EPB41, COPRS, S100PBP, MPZL3, DDX25, JRK, RYBP, ZFP1, NR4A1, C12orf76, ECHDC1, COX4I1, RUNDC3A, CLTB, THAP1, MAT2B, PTAR1, RBM27, PSD4, ATG4C, FIP1L1,
ACTR3, COX7A2L, RPS17, RHPN1, UPF3B, PIGF, VPS72, PIPOX, DESI1, DCK, CIAO1, ELOVL1, C17orf67, TMED2, NUDT1, BLOC1S2, ACER2, XIAP, ATP6V1C2, BRF2, ZNHIT1, PRR11, UGGT2, MIS12, TXNL4A,
TRIM47, RNF215, STX12, NAPG, STPG1, RBBP5, TUBD1, AFG1L, DNAH14, POLR3GL, BRIX1, CCDC174, PEAK1, INSIG2, ZNF436, CLNS1A, USP3, NACC2, HCFC1, ZBTB8A, PUM3, IPPK, GCC2, COPS5, ATP5F1D,
PMS1, UQCC6, FN3K, BHLHE40, ZNF449, ARF4, CLPX, ETS2, PLEKHH1, DNAJB14, ZDHHC6, ZNF689, FAM193A, HOXD10, C9orf85, PLEKHN1, SF3B3, TAF1B, NUP54, DOC2A, H2BC17, RCSD1, ZC3H6, CHI3L2, ACOT13,
PLBD2, LRRC14, CENPK, AHDC1, PHB1, ZCCHC7, THAP10, DYM, TPCN2, ZNF561, PIGL, TAF1C, METTL2B, ESRP2, MAP3K7, ARHGAP12, MYL6B, PPIL3, MRPL16, MTTP, YTHDF3, MINDY3, UTP14A, FNDC11, SETD1B,
PXN, POLR3E, AGPS, BCORL1, CHPF, TVP23C, PSMD4, VRK1, DBNDD2, TUT1, GMFG, COX16, HGS, CACYBP, EXOC3L1, DR1, SRFBP1, TMEM50A, MED4, STC2, ARL13B, SUPT7L, TIPRL, ZNF684, VEZT,
ZNF587B, SZRD1, SLC38A10, SF3A3, UBR7, APC, SMIM19, FAM3A, PLEKHG5, MRPL34, MACROH2A1, TMSB15A, GABPA, MBNL1, ZNF460, CLIC1, PGAP3, DET1, GMEB2, CCNDBP1, NDUFB9, GARS1, SPDL1, RMP64, ZNF611,
PLEKHA1, RXFP4, EHHADH, BCL7A, GLRA1, VPS9D1, LEPR, NFASC, AHSA2P, IPO4, DDX5, ZNF580, BTBD1, CIZ1, RAB6A, RANBP10, MAGED2, USPL1, SPSB2, CARD10, S100A2, MTF1, JADE2, JPH3, PGM2,
PPP1R9B, FARP2, PIWIL4, PRPF18, EBPL, RNF14, SRRM2, MEIS2, SS18, GALNTL5, ZFP69B, NIFK, BCKDHB, RNF25, SUMO2, ASXL1, MRPL42, ATG12, ZNF768, ACVR1B, SUV39H2, CDK11A, IARS2, EML3, NKIRAS1,
SRP72, TMEM128, DMTF1, MISO1, C15orf61, TMEM144, SMAD5, DYNLL1, SP7, GABARAPL2, FBXL5, SNRPG, PPM1D, ZBED1, CHD1, LUC7L3, ENDOV, RSRP1, ANGEL2, ILK, EARS2, POLR1G, PTPN11, PHF13, PHB2,
ARL6IP1, CBFA2T3, ASPHD1, FEN1, TJP2, TOPORS, RGL1, WHR1, RPS27, KLF16, RPP30, TIPE1, GTPBP4, BRD9, SLC37A3, OTOA, MED16, KCNC4, LRRC71, KAT6A, PYURF, SCG3, MCAT, GPSM3, SLC35F2,
ZNF3, GSTCD, SLC25A44, LTA4H, KIF1B, SFT2D2, CASKIN2, SH2B3, ARPP19, NFE2L2, TIGIT, TRAF7, MKKS, WEE1, TRMT10A, GRIK3, SIDT1, PLRG1, NHLRC4, CAPRIN2, ALG14, NMD3, C21orf58, CEP170, PLEKHA2,
UROS, ZNF678, MARK4, CAPRIN1, RGMB, PFKM, FURIN, ZNF670-ZNF695, CRK, RSBN1, RPS6KB2, MOSMO, RHOBTB1, CTDP1, CLASP1, FAM193B, DGKQ, DEMA1, LRRC46, MAN2A2, PPIL2, CNIH3, ST3GAL5, ECD, TICAM2,
ZSWIM9, ZNF407, ABHD18, DARS2, TMEM198, PTPN23, SRSF8, ADO, MVB12A, VPS33A, LIMK2, GOLGA1, IGF2BP1, C6orf62, CBLB, POLR2A, SETMAR, TMUB2, APEH, GTF2H3, FHL2, PRMT3, MINPP1, GOSR1, FBXW8,
CYP2E1, ARID2, KMT2E, ABCD3, KRT10, TAF9, AP2S1, DLST, ZNF81, USP9X, IRF2BPL, ZNF169, SAMM50, SYNGR4, TXNDC2, DPH2, KRT10-AS1, RSL24D1, FAM3C, COQ10A, ABHD17A, GTF3C6, PER2, TTC21A, NMB,
PIGB, FMC1, NUFIP1, MED29, GABPB1, RNF168, ILF3, ZFP41, TMEM184C, OPRK1, KLHDC9, PPT2, WBP4, ZNF7, RPF1, CCDC121, COMMD4, SLC25A23, AIG1, CYP46A1, COX6B1, HARS1, TBX18, ST6GAL1, CELF1,
ZNF16, FAM185A, EIF2A, ASAH2B, VARS1, GHITM, GMPR2, GNAI2, RNF144A, RABEPK, RAB29, IDH3B, VWA8, FZD2, ZNF362, PORCN, ATG101, CLCC1, SREK1, TMEM135, GPATCH4, RUSC1, VPS33B, UCK1, TRIM16L,
RPP38, GOLPH3, PEMT, ZDHHC14, GABRB3, AK4, USE1, TATDN3, THADA, WT1, TRAPPC2, TBCD, PPT1, KRT18, SLU7, ZNF75D, KRABD2, PPP4R2, ATF7IP2, MCRS1, FRA10AC1, C18orf32, SYTL1, SH3BGR, MADD,
TPR, C1orf53, RINL, SLC35D4, NAGLU, DELE1, AGO3, RWDD2B, WDR83, HERPUD2, OXSM, SLC33A2, CFL1, EDEM3, G3BP2, NSUN6, COA1, RIOK1, SDHAF3, C19orf38, APAF1, RPP14, ST6GAL2, OSBPL7, RNF213,
RPL38, CCDC59, CPSF6, TACO1, DNAJC25, XRRA1, HMGN1, ZNF668, MAP1B, KIF9, LONP2, MOGS, DIS3L2, MLLT11, NEK4, RAB2B, DISP3, MRPS34, PRPF40B, PAIP1, UQCR11, NUP35, SSBP4, CLN5, FOLR3,
AKAP1, ZNF621, DCUN1D2, FUCA2, SLC6A6, ZNF527, SDHB, ZWILCH, SSR2, MRPL53, HHATL, DDX18, MAP6D1, ZBTB5, SYCP2, CDC37, RSRC2, SPI1, DCLRE1C, GTF2A1, SPAG1, METTL6, PICALM, ZNF658, PAOX,
C17orf58, RNF44, POLR1B, MST1, STK11IP, DPF1, PAGR1, ARF3, AKAIN1, KSR2, SPOP, CCDC150, PFAS, STARD10, TMEM9B, LRRC63, GID4, ANXA11, BRMS1L, SPACA5, MSH5, SRCAP, ZNF593, TMEM35B, ZNF770,
SHC1, CEP57, SEPTIN10, ULK3, MRPL28, DCAKD, NAGA, UQCC1, WASL, COPB1, RBM6, CISD3, MED8, RC3H2, EML6, VMA22, PHLDA1, PCBD1, LIN7B, GSK3B, PLAGL2, TUFM, HSBP1, GLT8D1, ZNF175,
STX10, TRAF2, IMPA2, THEM4, KLF7, NIPA2, PODXL2, IKZF2, CFAP68, MAP4K3, EDC3, DTX1, SPTB, DIAPH3, NME1, NSUN5, IQANK1, EFHB, ZNF697, SIRT1, FAN1, RFC2, L3MBTL1, PGK1, CC2D1A,
ERGIC3, MPI, COL19A1, CLDN6, ZNF790, LRRC28, ZFP82, TUBA4A, MYO5B, AMPD3, CARD8, FRS2, RRP15, TOMM20, SEC11C, ZNF343, MAPK10, RAB27A, PRXL2B, TMEM109, TIPIN, CTR9, RAB11A, AHSA1, PHTF2,
PCGF5, DIPK2A, AURKAIP1, DNHD1, ELAC2, ZBTB17, MTHFD2L, NPW, TM4SF19, HOXB6, RAD51AP1, CALCOCO1, LRP3, FST, UBE2Z, CIB1, NAB1, KBTBD6, UTP4, EIF3H, MNX1, TP53BP1, KPNA3, CDH23, PIGM,
PFDN2, GART, TRMT44, YES1, KLHL23, RNF4, DNAJB11, NDUFV2, CHKA, YOD1, KRT3, UTP15, SCAF1, GHDC, ARMC10, TES, ITPKC, TFB1M, THAP11, PCM1, GOLGA4, CDK4, ARHGEF19, ATP5F1E, OTOR,
DPY19L3, SCN9A, VARS2, ELK4, DNAJC14, YWHAE, SPICE1, MED26, IL10RB, UBE2D1, DHRS3, C8orf58, SLC25A17, GUSB, IQCH, RBBP9, CALM2, DENND1B, CNIH4, TP53INP1, NDUFAF4, PPCS, ZNF23, INTS12, RNASE4,
EGFL7, SPMIP4, EXOSC8, FMO5, CLPB, OPLAH, DNAJB2, TESMIN, TMBIM4, HAGH, LYPD5, RDH10, ZNF263, MRGBP, MEIG1, CANT1, ZFC3H1, SPRYD7, PLAAT1, LMF1, ZNF782, STAMBP, TTC31, COX5B, MYO18B,
SLC9A2, RNF144B, ZNF24, ANKZF1, TTC9C, THAP4, TYW2, CPXM2, HYPK, TROAP, CCDC157, RBAK, UNC93B1, NADSYN1, TYK2, CD160, BMP4, SELENON, PREPL, USP20, LHFPL5, PTK6, ANKRD16, TMEM67, PDXDC1,
ARHGAP42, FAM218A, IDH1, SP4, MICU2, ATP6V1G2-DDX39B, KLHDC3, LYRM1, SOCS4, MRPS26, POLR2H, SPAG9, ZNF780A, CP, PSMD2, SLC25A22, SLC1A4, CNN2, PSMB10, TYW1B, GAR1, TP53INP2, IMMT, CCND3, RALGAPA2,
ETV3, UBE2V2, PRNP, DNM1L, AKT1S1, CIB2, GDF15, ETFBKMT, RALY, INTS1, RBM38, GALNT6, MAP4K1, CUL4A, TMTC3, NUDT12, FAM111A, KIF26A, PEX6, ENTREP3, STMN3, CDCA2, TOR4A, CCDC91, NUDT6,
ZNF764, WDR81, NAA25, GLUD2, NUP88, SLC25A51, SPG11, CACNA2D2, MAPK7, ZDHHC1, ARHGEF7, THAP7, C19orf12, NIF3L1, TSN, BBS2, KIAA0825, AP2B1, ACADM, SNRPA, PDCD2L, UEVLD, TAF5L, RBM18, ING5,
NAA20, HILPDA, RMND1, FUNDC1, KLHL27, PTGR3, DDOST, HDAC6, ST3GAL4, SCAMP1, RHCE, UBXN4, SPINK4, UBE2E3, BIRC5, SCAND3, FAF1, PFDN6, TMED9, C8orf88, POLR3C, NABP1, IL17RB, ERBB2, HTR5A,
TOMM22, UBE2L6, DYNC1I2, SMARCAD1, ARHGAP11A, TECPR2, NT5M, PREX1, LCMT2, PDE3B, WARS1, CSTF2, CDKL1, FBXL9P, ACVR1, GORASP2, TSPAN31, ZNF354C, DYNC1I1, EZR, BICD1, UXT, SLC3A2, ARL4A, CAPZB,
DOCK1, RELL2, RAPGEF5, FGGY, HAPLN2, ACADVL, H2BC1, ZFAND5, CATSPERE, GALNS, ST20, LIPA, SNX10, ZNF44, SETD2, CREB3L4, ANKRD42, GMPPA, PPP1R12B, PERP, DNAJB12, KIF22, PDE4C, POLR2J, UBXN1,
CLSTN3, ST3GAL1, ANKIB1, F8, EHMT1, IFT22, CAMTA2, JOSD2, EIF3B, TMEM80, ELOVL5, PAK1IP1, BET1L, PCBP1, LRP6, CHAF1B, ARL16, DPH3, ACACA, APOBR, COPZ2, POLR2G, MAN1A2, LIN28A, CAPN14,
SLC35H1, ANKRD13A, TMEM131, HEY1, DTX2, CAMSAP2, KATNA1, ZMYM6, AKAP17A, SLC39A13, TANGO6, RPS16, SLC39A9, MARCHF5, NSMF, GFPT2, UBE2F-SCLY, SMUG1, FBXL4, ANAPC13, FOXN2, TUT7, PIGY, RFX7, TOMM70,
RPS19BP1, PLEKHG2, AGK, MCMBP, RRM2, KCTD5, SLC38A6, WDR3, ADIPOR2, SPEN, TCEANC, PRPF3, FOXQ1, RPS15, ZNF70, USP38, MED23, DBNL, DHRS7B, EVA1C, CDYL, CSKMT, YY1AP1, ALYREF, DNAI1,
SEC16B, TUBGCP5, CHID1, GARRE1, FBXL8, SLBP, PROSER2, HM13, RNF216, TRIM6-TRIM34, TXNDC17, DIP2B, DRAP1, FLOT2, CMTM3, UBXN2A, ABCF2, ANKRD54, GTPBP2, ZNF200, ZNF574, CEP41, TAB3, CTNND1, ANK1,
NELFA, PEX1, POC1B-GALNT4, TUBA1B, PUM2, FBXO11, ZNF653, SRA1, PEX11A, MYL5, XKR6, CGGBP1, HES7, ZNF625, LYSMD2, HSD11B1L, NAXE, HECTD4, TPM2, ZNF747, POGLUT3, ATXN10, TNNC2, FAM219B, TRIM24,
ZFP91, KIF2A, LAMB2, AFG2B, HMG20A, SNX3, GPR173, COQ3, ZBTB39, ABCG5, KAT8, IER5, COQ10B, LONP1, NDUFV3, ZNF136, ITGB3BP, R3HDM1, RPL7L1, RETREG2, MBTPS2, ZFHX4, MIOS, CHRNB1, ULK4,
ZNF787, SNX11, ODC1, RNF167, TRIM67, METTL18, PWP1, ACAD11, FOXK2, CEP152, PATZ1, ZNF37A, RSL1D1, ZNF865, NRN1, URM1, PSME4, HPS1, GRAMD1B, CEP63, KIF5C, NRDC, POT1, TCOF1, INTS8,
NUDT19, PSMD9, MRTO4, C19orf44, HCFC1R1, SIRT6, TFPT, THTPA, ALG1, PTPRM, KIF4A, ANKRD13B, ZNF688, GPR39, EEF1AKMT2, ATF1, MPND, SMAP2, SMPD1, INTS10, NR0B2, NEDD8, NAA50, LMAN2, ZBTB26,
TSC22D1, P2RY1, SLC71A3P, MAP3K12, BANP, PLSCR3, MARK3, KRTCAP2, KMT5B, UBL7, TSTD1, CNOT10, MUTYH, ANGPTL6, SMARCD2, RAB4A, CDCA8, TMEM175, ATP11B, LIMD2, FKBP1A, FAM227B, TIMM23B, ELAPOR2, AKAP8,
TRAPPC3, MTPAP, ZNF484, DDR1, PIERCE2, CDK2, PVR, RPL36AL, ASCC2, GNB4, HNRNPUL1, INO80E, RNF20, RAD51C, ZNF473, DIXDC1, NT5C, PPIB, UBE2Q1, ZNF274, NFIB, CDCA3, RPF2, COQ6, ZBTB35,
TTC23, MATCAP1, SAMD12, ARAP3, ABHD12, PBX2, BCAT1, SEC24A, PLEKHJ1, TRPT1, MYG1, NBPF12, AKT2, EFCAB7, ZNF584, CMPK2, SUGCT, PIGQ, CFAP298, TRAF1, UHMK1, FRG1, ATN1, TGFB3, KMT2B,
RESF1, RAVER1, DDX27, SYNRG, PIBF1, ALG9, CSRP1, SRRM5, NDUFA1, YARS2, SULT6B1, CIC, ERMAP, NFS1, SCAP, NEUROD4, TMEM150A, APMAP, ZNF614, TTL, NBL1, SKIC2, DNPH1, ZNF8, RNF152,
TM2D3, SLC45A4, BMAL1, CAPN10, PHC1, USP32, RPP40, SUCLG2, SMURF1, CSNK1E, SMARCC1, P3H3, WAS, ZNF32, CCNT1, TP53RK, REXO5, NOTCH2, NCBP2, ZBTB12, TFIP11, BCL2L12, SAP30L, SUPT20H, ZNF444,
NOL10, APTX, CINP, DROSHA, SRSF5, PPME1, ATXN2, FBXW7, VEZF1, MFAP3, RBSN, RTCA, KLHDC4, RPL6, SENP7, TTC32, C6orf120, PPP1R14C, LTBP3, DEPDC5, OLFML2B, C1orf159, SLC25A37, HJV, BICD2,
PSMB7, ZNF195, IL16, GLI1, ZNF155, BTG3, POLI, ATMIN, SLC30A7, MRM2, THAP12, MIER1, NUP155, GDAP1, SNRNP27, SMNDC1, VCF2, SERGEF, DYRK4, TMBIM1, CCDC57, DRC9, DDB2, LIPN, HMGN4,
TP53, MEF2D, SH3BP2, SP110, RPS21, RANBP2, RABAC1, ZFYVE27, MYO6, MTNAP1, FAM124B, PCID2, ARFGEF2, MMADHC, CCDC126, IGHMBP2, CDKN2C, DESI2, RGL2, GPX1, PLK3, SIPA1L3, WDR20, FAM89B, POLR3A,
COPS7A, CAPNS1, TRPM6, PNISR, SDSL, ZNF627, ETF1, MAEA, NANOS3, ALG13, TM9SF3, CDC42, SNTB1, CDK7, EXOC1, ARL6IP4, USP28, INO80B-WBP1, NGFR, COX20, SERINC5, DAG1, UTP11, SASS6, OSCAR,
ZNF677, ZNF384, APCDD1, MB, RPS11, POLR3G, RPL37, CASC3, SLC27A5, CIAO2B, KCTD20, CIP2A, SLC52A2, IRAK1, SDR39U1, TTPAL, CACNA1F, KLRG1, ZNF548, H4C1, PBK, FUT4, MXD1, ZNF606, HLA-DPA1,
TNFRSF10D, BAG1, RAF1, SEC63, MYL12A, RPS25, RFESD, ADA2, ZBTB9, SF3A1, SEC14L2, WSB2, TSSC4, PALS1, CACNB3, HYKK, NCKAP1L, RABGEF1, TBX2, GBA2, IKBKG, ZBED8L, DCLRE1B, CLDND1, GMCL1,
CDKN2A, H1-2, ZNF165, FLAD1, PDE4DIP, EBP, MTFR1L, ISG20L2, EDEM2, SGSM2, RHOT2, APLP2, SFT2D3, NELFCD, SIK2, SETD7, CBLN1, TMEM138, PHF7, PRCP, SENP8, CWC27, ZNF284, FOXA3, ZNF791,
PARL, REDIC1, POC1B, TNPO3, ZNF485, MAPK1, DDHD2, RANBP1, ACTN4, ZSCAN9, TMEM160, ZNF222, UQCRH, RCOR1, ZNF511-PRAP1, TOMM5, FCF1, ZNF623, FBXL12, GFUS, PTER, WDR90, SYNJ1, SPRTN, SLMAP,
DAB2, KIF18A, NASP, SRRT, ZNF554, AP1G2, FBXL14, TBC1D7, SH3YL1, RNF227, HSD11B2, PAAT, SLC25A6, PHYKPL, NVL, FAM8A1, DENND6B, ZBTB46, AP5M1, YJU2, ARID1B, HARS2, NCAM2, RAI14, CCNE2,
CNBD2, NSMCE4A, LRRC24, KIAA1143, CA1, RBAK-RBAKDN, SURF4, ATAD3A, SEC61G, FERMT2, UBXN10, RLIM, SLC29A2, TMBIM6, HAUS4, TCP11L2, ZNF433, NELL2, GDI2, TIMM29, ZNF570, ZNF598, TMEM238, UACA, PHGDH,
ZIC2, RBM39, AGBL5, POLE3, ARMC5, ADK, SH3BGRL2, ACAA2, SNX14, BICRA, AK9, EXOSC3, NDC1, IGDCC3, TMEM248, BECN1, TIAL1, ZNF529, VCF1, LPXN, AFTPH, NLE1, DNAJB1, CDC42SE1, ACHE,
SEZ6L2, TLX1, YAF2, CBLL1, DCAF10, ACTL6B, TIMMDC1, GLA, RBBP7, POLR2B, ATP5PF, DPAGT1, DISP2, DPM2, CASP3, VPS50, BRD2, DAB1, RDX, MAP4K5, NSUN4, ADGRB2, SMCO4, LHFPL4, PSME3IP1,
PDLIM7, GIT2, VPS11, ARAP1, CFAP57, CTSO, MTERF1, HSF2BP, ABHD15, RNF34, LPIN2, GTF3C1, SLC25A35, ZBED8, ZNF41, ZC3HAV1, DLL3, FIRRM, BPNT2, CCDC14, UBALD2, EMG1, TRIP10, WDR48, AAMDC,
GANAB, VPS45, CIAO3, LEPROTL1, AAR2, RAP1GDS1, SSRP1, LIN37, ACTN1, OTULIN, E2F7, AFF1, TRDMT1, SAXO1, MAF1, CORO1B, FOXO3, GRK2, PNPLA4, CDC45, PSEN1, SAV1, SPAG8, MDH1, PSMD7,
DCP1A, NFKBIE, CYBA, GZF1, ARMC1, CCPG1, FAM89A, CCDC122, GTF3C3, SAPCD2, MAP7, ZNF487, PDCD11, USP39, GNA13, DHX38, ZZZ3, MED11, PACS2, SLC25A48, TRIM52, ACAD8, MRPL33, SLC24A1, SNX15,
RNF6, CC2D1B, WASHC4, MERTK, ENO1, MCM10, PSMD12, TPGS2, RUSF1, ALDH3A2, NOP9, GLI4, SGTA, NDUFB7, ABCF3, FYN, RNF38, RRAS, SSBP1, MRPL51, RPL32, PLCD3, VGLL4, SART1, SUPT16H,
RPL29, CYB561D1, OFD1, CDKL3, NOL12, DYRK1B, PUS1, DLX4, ZCCHC4, NUDT8, LRP5L, C6orf89, TSPAN2, CRADD, NPRL2, EIF2B4, FIBP, ZDHHC21, LUC7L2, XRN2, ST3GAL2, TRIM26, TYMS, ZNF749, STX3,
DEXI, SMURF2, RAC1, MIB2, SNRNP35, STEEP1, CYRIB, CA13, ZNF557, MLX, ZNF12, MLKL, PARP2, FERRY3, SUPT4H1, PIP4P1, G6PC3, PIM3, ANKS1A, P4HB, HERC3, DDX17, OSBPL8, SEC24C, HPS6,
RALB, ZNF264, APBB3, LNPEP, ELF2, FTSJ1, EIF4A1, GARNL3, RPTOR, HCCS, SGPP1, STK25, KDM3A, ZNF585A, MTFP1, FANCI, TMEM165, ZNF121, RAB32, SUMO1, ATXN2L, ICE1, TMED10, CAGE1, ZKSCAN1,
KDM2A, AIMP2, ZNF622, ZDHHC7, CERT1, ALDOA, PUM1, ADSS1, WDR53, SUDS3, MYEOV, PRDX5, GYS1, CCT5, N4BP2, OGFOD2, CHMP3, GYPB, DFFB, MYO1B, ZNF526, ATR, ATIC, PHF23, MAGED1,
RMND5B, PPP2CB, CMTR1, ZBTB42, HMGB1, NEDD4, PHF19, FBXO9, NIPA1, APOM, TDP2, DMXL2, PPEF1, EZH2, EIF2AK4, TTC1, PLEKHF2, G3BP1, STRADB, SHISA5, SPAST, RNF150, SCYL2, KPNB1, PTGES2,
MPP3, PMPCA, MRM1, MKRN3, NUCB2, ZCCHC8, CCDC191, PANK4, FAM110A, NOP56, PEX16, HMGXB3, FCHSD2, RNF138, INO80B, PHRF1, RPL10, PPP4R3B, VMA12, PCSK6, ZNF354B, TBCB, PDIK1L, SSB, SLC67A2,
WNK1, SBDS, LUC7L, ZCCHC9, RHOBTB3, UBFD1, PRRC2B, CPQ, ZNF74, ZNF497, NRARP, RCBTB2, ZKSCAN3, PRKCSH, SRM, EP400, MSN, FRMD1, CPEB4, GEMIN6, TRIP4, TIGD7, PLAGL1, NUP58, AP1M2,
GOT1, PTBP3, JAML, H2AC11, PDXK, CCNO, GGNBP2, NDUFC1, ZNF266, TMEM161B, FARP1, ICAM2, DNAJA3, CBX1, CPNE2, TRIM15, TESPA1, FOXL2NB, HP1BP3, SLC35A5, SNX19, DMWD, CCDC24, TIGD1, TTK,
GXYLT2, UTP6, PHF21A, AP4B1, ATG14, RANGAP1, PCBD2, SLC8B1, IPO11, DAZAP2, LSM4, SNX27, ZNF410, CCDC22, DCAF4, SYS1, EMC8, SOWAHC, ATP6V1B2, UBXN2B, HSPBAP1, SP3, TINAGL1, TAF4B, NKIRAS2,
WDR12, NUP153, ACAD10, PAICS, STK3, SAXO5, MOCS3, UQCRQ, CARINH, KIAA1191, C9, ZSCAN5A, B9D1, JMJD8, POFUT1, BRWD3, MRPL40, SIRAL2, USP16, FBXO30, TPP2, NCOR1, ERLIN2, ZNF75A, PAPOLA,
CPSF3, KLHL20, AHCYL2, FARSA
